GO term: positive regulation of cell-matrix adhesion
Species: Sus scrofa
Database: Gene Ontology annotations
Description: Any process that activates or increases the rate or extent of cell adhesion to an extracellular matrix.
Identifier: GO:0001954
Synonyms: up regulation of cell-matrix adhesion; up-regulation of cell-matrix adhesion; upregulation of cell-matrix adhesion
Parent terms: is a regulation of cell-matrix adhesion; is a positive regulation of cell-substrate adhesion
Regulates: positively regulates cell-matrix adhesion
Child terms with annotated genes: positive regulation of focal adhesion assembly (11); positive regulation of endothelial cell-matrix adhesion (3); positive regulation of smooth muscle cell-matrix adhesion (1)
Aspect: biological process
Evidence codes: IEA electronic annotation; ISS sequence or structural similarity

Genes annotated directly (1):
- FUT1 (fucosyltransferase 1 (H blood group)): involved in, IEA; ISS

Genes annotated directly: involved in, IEA (12):
- PTPRJ (protein tyrosine phosphatase receptor type J)
- CDK6 (cyclin dependent kinase 6)
- CCL28 (C-C motif chemokine ligand 28)
- JUP (junction plakoglobin)
- CD3E (CD3 epsilon subunit of T-cell receptor complex)
- PLEKHA2 (pleckstrin homology domain containing A2)
- SKAP1 (src kinase associated phosphoprotein 1)
- CCL25 (C-C motif chemokine ligand 25)
- FERMT1 (FERM domain containing kindlin 1)
- PTK2B (protein tyrosine kinase 2 beta)
- CDH13 (cadherin 13)
- EPHA1 (EPH receptor A1)

Further genes annotated to more specific terms (13):
ABL1, PLPP3, TEK, KDR, THY1, VEGFA, NRP1, RRAS, PPM1F, HRG, FERMT2, EFEMP2, TSC1
